Organism: Homo sapiens
Source: MSigDB 2026.2.Hs, WikiPathways

Members (75):
- AKT1 (AKT serine/threonine kinase 1)
- ATF2 (activating transcription factor 2)
- BCL10 (BCL10 immune signaling adaptor)
- CARD11 (caspase recruitment domain family member 11)
- CBL (Cbl proto-oncogene)
- CBLB (Cbl proto-oncogene B)
- CD247 (CD247 molecule)
- CD28 (CD28 molecule)
- CD3D (CD3 delta subunit of T-cell receptor complex)
- CD3E (CD3 epsilon subunit of T-cell receptor complex)
- CD3G (CD3 gamma subunit of T-cell receptor complex)
- CD4 (CD4 molecule)
- CD8A (CD8 subunit alpha)
- CDC42 (cell division cycle 42)
- CHUK (component of inhibitor of nuclear factor kappa B kinase complex)
- CREB1 (cAMP responsive element binding protein 1)
- CRK (CRK proto-oncogene, adaptor protein)
- CRKL (CRK like proto-oncogene, adaptor protein)
- DBNL (drebrin like)
- FOS (Fos proto-oncogene, AP-1 transcription factor subunit)
- FYB1 (FYN binding protein 1)
- FYN (FYN proto-oncogene, Src family tyrosine kinase)
- GAB2 (GRB2 associated binding protein 2)
- GRAP2 (GRB2 related adaptor protein 2)
- GRB2 (growth factor receptor bound protein 2)
- HRAS (HRas proto-oncogene, GTPase)
- ICOS (inducible T cell costimulator)
- IKBKB (inhibitor of nuclear factor kappa B kinase subunit beta)
- IKBKG (inhibitor of nuclear factor kappa B kinase regulatory subunit gamma)
- ITK (IL2 inducible T cell kinase)
- ITPR1 (inositol 1,4,5-trisphosphate receptor type 1)
- JUN (Jun proto-oncogene, AP-1 transcription factor subunit)
- LAT (linker for activation of T cells)
- LCK (LCK proto-oncogene, Src family tyrosine kinase)
- LCP2 (lymphocyte cytosolic protein 2)
- MALT1 (MALT1 paracaspase)
- MAP2K1 (mitogen-activated protein kinase kinase 1)
- MAP2K2 (mitogen-activated protein kinase kinase 2)
- MAP3K14 (mitogen-activated protein kinase kinase kinase 14)
- MAP3K7 (mitogen-activated protein kinase kinase kinase 7)
- MAP3K8 (mitogen-activated protein kinase kinase kinase 8)
- MAP4K1 (mitogen-activated protein kinase kinase kinase kinase 1)
- MAPK1 (mitogen-activated protein kinase 1)
- MAPK14 (mitogen-activated protein kinase 14)
- MAPK3 (mitogen-activated protein kinase 3)
- MAPK8 (mitogen-activated protein kinase 8)
- MAPK9 (mitogen-activated protein kinase 9)
- NCK1 (NCK adaptor protein 1)
- NFATC1 (nuclear factor of activated T cells 1)
- NFATC2 (nuclear factor of activated T cells 2)
- NFKB1 (nuclear factor kappa B subunit 1)
- NFKBIA (NFKB inhibitor alpha)
- PAK1 (p21 (RAC1) activated kinase 1)
- PDPK1 (3-phosphoinositide dependent protein kinase 1)
- PIK3R1 (phosphoinositide-3-kinase regulatory subunit 1)
- PIK3R2 (phosphoinositide-3-kinase regulatory subunit 2)
- PLCG1 (phospholipase C gamma 1)
- PRKCD (protein kinase C delta)
- PRKCQ (protein kinase C theta)
- PSTPIP1 (proline-serine-threonine phosphatase interacting protein 1)
- PTK2B (protein tyrosine kinase 2 beta)
- PTPN11 (protein tyrosine phosphatase non-receptor type 11)
- RAF1 (Raf-1 proto-oncogene, serine/threonine kinase)
- REL (REL proto-oncogene, NF-kB subunit)
- RELA (RELA proto-oncogene, NF-kB subunit)
- RIPK2 (receptor interacting serine/threonine kinase 2)
- SH2B3 (SH2B adaptor protein 3)
- SHC1 (SHC adaptor protein 1)
- SKAP1 (src kinase associated phosphoprotein 1)
- SOS1 (SOS Ras/Rac guanine nucleotide exchange factor 1)
- TRAF6 (TNF receptor associated factor 6)
- VAV1 (vav guanine nucleotide exchange factor 1)
- VAV3 (vav guanine nucleotide exchange factor 3)
- WAS (WASP actin nucleation promoting factor)
- ZAP70 (zeta chain of T cell receptor associated protein kinase 70)

Gene list: WP_T_CELL_RECEPTOR_SIGNALING
T cell receptor signaling
Exact source: WP69
